GO term: recombinase activator activity
Species: Canis lupus familiaris
Database: Gene Ontology annotations
Description: Binds to and increases the activity of a recombinase.
Identifier: GO:0120230
Parent terms: is a enzyme activator activity
Aspect: molecular function
Evidence codes: IBA biological aspect of ancestor; IEA electronic annotation

Genes annotated directly (1):
- PSMC3IP (PSMC3 interacting protein): enables, IBA; IEA
